# regulation of fat cell differentiation

Organism: Gallus gallus
Source: Gene Ontology annotations
Aspect: biological process
Evidence codes: IEA electronic annotation

Any process that modulates the frequency, rate or extent of adipocyte differentiation.

Genes annotated directly (3):
- GNB3 (G protein subunit beta 3): involved in, IEA
- DLK2 (delta like non-canonical Notch ligand 2): involved in, IEA
- NR1D1 (nuclear receptor subfamily 1 group D member 1): involved in, IEA

Further genes annotated to more specific terms (31):
A0A8V0YBI2 ADIPOQ ADIRF ASXL2 BMP2 CDS1 CEBPB CMKLR1 E2F1 ENPP1 FERMT2 FOXO1 GPER1 LPL LRP3 LRP5 NOCT SH3PXD2B SIRT1 SIRT2 SYAP1 TRIO WDFY2 WISP1 WWTR1
YAP1 ZADH2 ZBTB32 ZC3H12A ZFP36L2 ZFPM2

Identifier: GO:0045598
Synonyms: regulation of adipocyte cell differentiation; regulation of adipocyte differentiation
Parent terms: is a regulation of cell differentiation
Regulates: regulates fat cell differentiation
Child terms with annotated genes: negative regulation of fat cell differentiation (17); positive regulation of fat cell differentiation (14)
